GO term: U2-type catalytic step 1 spliceosome
Species: Rattus norvegicus
Database: Gene Ontology annotations
Description: A spliceosomal complex that is formed by the displacement of the U1 and U4 snRNPs from the precatalytic spliceosome; the U2, U5 and U6 snRNPs remain associated with the mRNA. This complex, sometimes called the activated spliceosome, is the catalytically active form of the spliceosome, and includes many proteins in addition to those found in the U2, and U5 and U6 snRNPs.
Identifier: GO:0071006
Synonyms: major catalytic step 1 spliceosome; U2-type activated spliceosome
Parent terms: is a U2-type spliceosomal complex; is a catalytic step 1 spliceosome
Aspect: cellular component
Evidence codes: IBA biological aspect of ancestor; IEA electronic annotation; ISO sequence orthology; ISS sequence or structural similarity

Genes annotated directly (10):
- Casc3 (CASC3 exon junction complex subunit): part of, ISS; ISO
- Eif4a3 (eukaryotic translation initiation factor 4A3): part of, ISS; IEA; ISO
- Isy1 (ISY1 spliceosome associated protein): part of, ISS; ISO
- LOC134479427 (splicing factor YJU2-like): part of, IEA
- LOC134482366 (splicing factor YJU2-like): part of, IBA; IEA
- Snrnp200 (small nuclear ribonucleoprotein U5 subunit 200): part of, ISS; IEA; ISO
- Rbm22 (RNA binding motif protein 22): part of, IBA; IEA; ISO
- Prpf19 (pre-mRNA processing factor 19): part of, IBA; ISO
- Yju2 (YJU2 splicing factor): part of, IBA; IEA; ISO
- Rbm8a (RNA binding motif protein 8A): part of, ISS; IEA; ISO

Genes annotated directly: part of, IEA; ISO (29):
Sf3b6 Srrm1 Wdr70 Snip1 Slu7 Prkrip1 Sf3a1 Dhx38 Xab2 Sf3b2 Sf3b3 Syf2 Yju2l1 Bud31 Dhx8 Snrnp40 Ppwd1 Magohb Ppil4 Bcas2 Sf3a2 Dhx16 Prpf8 Sf3b5 Sf3b1
Cirsr Eftud2 Snrpb Snrpf

Genes annotated directly: part of, ISO (33):
- Cwc25 (CWC25 spliceosome associated protein)
- Snrpe (small nuclear ribonucleoprotein polypeptide E)
- Cwc15 (CWC15 spliceosome-associated protein)
- Magoh (mago homolog, exon junction complex subunit)
- Ppie (peptidylprolyl isomerase E)
- Crnkl1 (crooked neck pre-mRNA splicing factor 1)
- Snrpgl1 (small nuclear ribonucleoprotein polypeptide G like 1)
- Phf5a (PHD finger protein 5A)
- Sf3b4 (splicing factor 3B subunit 4)
- Snrpb2 (small nuclear ribonucleoprotein polypeptide B2)
- Cdc5l (cell division cycle 5-like)
- Snrpepl2 (small nuclear ribonucleoprotein polypeptide E like 2)
- Cdc40 (cell division cycle 40)
- Ppil1 (peptidylprolyl isomerase like 1)
- Srrm2 (serine/arginine repetitive matrix 2)
- Fam32a (family with sequence similarity 32, member A)
- Bud13 (BUD13 spliceosome associated protein)
- Rbmx2 (RNA binding motif protein, X-linked 2)
- Cactin (cactin, spliceosome C complex subunit)
- Cwc22 (CWC22 spliceosome associated protein)
- Snrpg (small nuclear ribonucleoprotein polypeptide G)
- Frg1 (FSHD region gene 1)
- Psme3ip1 (proteasome activator subunit 3 interacting protein 1)
- Aqr (aquarius intron-binding spliceosomal factor)
- Kin (Kin17 DNA and RNA binding protein)
- Snrpd2 (small nuclear ribonucleoprotein D2 polypeptide)
- Ppil2 (peptidylprolyl isomerase like 2)
- Plrg1 (pleiotropic regulator 1)
- Snrpd3 (small nuclear ribonucleoprotein D3 polypeptide)
- Snw1 (SNW domain containing 1)
- Snrpa1 (small nuclear ribonucleoprotein polypeptide A')
- Snrpd1 (small nuclear ribonucleoprotein D1 polypeptide)
- Sf3a3 (splicing factor 3a, subunit 3)
